# Krabbe disease due to saposin A deficiency

Organism: Homo sapiens
Source: GenCC gene-disease validity submissions

Genes (1):
- PSAP (prosaposin): moderate (autosomal recessive, ClinGen) PMID:9409731 PMID:11371512; strong (autosomal recessive, Genomics England PanelApp); limited (autosomal recessive, Labcorp Genetics (formerly Invitae)) PMID:15773042 PMID:15773043; definitive (autosomal recessive, G2P) PMID:15773042; 1 more

Identifier: MONDO:0012720
